Organism: Homo sapiens
Source: Harmonizome dataset HPO Gene-Disease Associations
Set type: phenotype
Association: gene-phenotype associations by mapping disease genes to disease phenotypes
Measurement: association by data aggregation

Genes (1227):
PAX6, SETX, ZDHHC9, PRRX1, CASQ2, NDUFS4, FASLG, PIEZO2, MLX, KIF7, STK11, SBDS, RARB, RPL5, MAK, DOLK, GALNS, ALPL, WAS, ACTG2, FMO3, FUCA1, NEK1, ATRX, KLHL3,
SPEG, VIPAS39, RPS26, NKX2-6, ZNF423, IGBP1, OTX2, NKX2-5, SMARCB1, ASCL1, CNBP, AGXT, MT-CO2, TAF2, IL12RB2, IDH3B, TXNRD2, CASR, SEC23A, PIGT, HLA-DQB1, SFTPB, TRDN, CHST14, SDHC,
SEMA4A, PRCD, GYS1, FLRT3, RPGR, GCDH, SYNE1, SHOC2, AKAP9, SMARCE1, AARS2, SMCHD1, RPE65, PMS1, FUZ, CSRP3, CTSA, WNT5A, CLIP2, PALB2, FANCM, CUL7, CPS1, HLA-DPB1, NEXN,
DST, NTNG1, HSD3B7, JPH2, G6PC3, ARSB, CBL, AIPL1, AGK, PHGDH, GUSB, TCTN2, SOX2, FGFR2, CFI, CD96, ACTG1, PRKACA, SCN3B, BEST1, G6PC1, FN1, POLR1C, SCNN1G, TGFBR2,
TNNC1, RYR2, ASS1, IKBKG, SLC52A2, GFI1B, GNPTAB, MGP, RPS24, BBS5, MMP14, ERCC6, DSG2, RPGRIP1, MT-ND1, HSD11B2, KLLN, CLCNKB, LIG4, CC2D2A, FGA, CCM2, PRPH2, TGFB1, KL,
CRELD1, TRIM32, SEMA3A, BSCL2, CD19, TEK, F8, TPK1, RPS7, ZNF513, IRX5, SDHD, NPC1, EDA2R, RPS29, CFC1, XPNPEP3, KLF1, MIF, KMT2D, TGFB3, FANCG, KCTD1, SPAG1, NDUFS3,
PQBP1, MTHFR, BRIP1, COX20, COL4A3, HADH, PCARE, LHX1, KRAS, JUP, SDHAF1, PEX16, ATP6V0A2, COQ2, RMRP, F5, GABRD, DNM2, IDH2, GATA2, CYP24A1, CYP11B1, GLA, BPNT2, FANCI,
COL6A2, FGF20, ENG, NSDHL, PTCH1, SDCCAG8, EFEMP2, ACVRL1, CHRM3, CDKL5, LAMB2, ABCD3, TMEM70, FOXF1, MECP2, PCNT, PIGN, RGR, ADCY5, SLC26A3, AKT2, FOXRED1, NUBPL, GDF1, KDM6A,
KIZ, TRIM37, FXN, MRPL44, PRTN3, FSCN2, CPT2, KCNE1, CUL3, TBX1, DBH, TNFRSF11B, KCNQ1OT1, RBM20, CHRNA1, FBLN5, MEGF8, SMOC1, TNFRSF13B, ABCG5, SF3B4, LMNB1, EYS, HLA-DRB1, ITGA8,
KAT6B, FANCE, GDF3, CEP41, SP7, LFNG, VPS33B, BBS7, RAB23, PTCH2, CYP17A1, TRPM4, STAT1, PITX2, DSG1, CA4, F9, MEIS2, BAG3, HPSE2, AGTR1, COX14, GATA6, ALG1, COA5,
ACTB, PEX7, FBN1, HESX1, VPS13A, SKIC3, INVS, TGFB2, AGA, DMPK, TMEM237, SALL1, CASP10, KCNE3, STAT4, KISS1R, HPGD, ODAD2, SYNE2, MYH7, HBB, GALNT3, DUSP6, F13A1, RB1,
DNASE1L3, MS4A1, ACTA2, FKRP, ARID1A, FGD1, PDGFRA, GATA4, PEX26, CRYAB, RET, PDE6G, MMP2, VCL, VPS13B, GJA1, NIPBL, PAX2, RFC2, B3GALT6, AIRE, GREM1, PRPF31, NPHP1, HBA1,
P2RY11, CREBBP, MMUT, SLC25A4, PDE6D, NOTCH1, DHCR7, SERPINF2, HLA-B, EPCAM, PTH1R, LCAT, CHN1, MLH3, DSC2, SNTA1, NKX2-1, COX7B, TBC1D24, SDHB, GPX4, CFAP53, KCNA5, BMPR2, LRIG2,
SGCA, RAD51C, RMND1, NMNAT1, ZFPM2, INPP5E, ALAS2, FGB, SLC37A4, HFE, FOXC1, FBXL4, LMNA, RPL11, HPS1, NDUFAF5, CLRN1, CDKN1C, TTN, PEX13, CAPN5, ACAD8, DES, ALMS1, KRT71,
CACNA1C, RAD21, SMC1A, PKHD1, CACNA1D, EYA4, ACTN2, FANCD2, CFAP298, MYH11, MSH2, BRCA2, NDP, SLC25A3, GCM2, ITGB3, STAT3, TCTN3, USH2A, HCCS, PRKAG2, FMR1, VHL, HEXB, NELFA,
SRCAP, DNAL1, PDE6A, MT-ATP8, CLDN1, DDC, FNBP4, MT-TK, FOXG1, TINF2, HSPG2, GLUL, NDUFAF4, YARS2, PIK3R2, ICOS, KANSL1, HYLS1, ACADS, POU6F2, NFKB2, SKI, D2HGDH, ZMYND10, SCN1B,
LETM1, RASA1, BCS1L, NOTCH2, LRAT, PRKG1, HOXD13, AAAS, RPS6KA3, ACSL4, MGME1, GATA1, GDNF, AHI1, CISD2, PRPS1, HADHB, BBS2, GLB1, MNX1, B3GAT3, SNX10, FAT4, PRDM5, KCNJ2,
SOS1, PAFAH1B1, SDHA, FGFR1, SH2B3, DUX4, JAK2, TOPORS, SNIP1, RNF213, TMEM231, TF, EXT2, CARD9, GJB4, GLI3, FASTKD2, OTC, TBX6, SMC3, SARS2, MERTK, PEX1, COX10, NRXN1,
TTPA, LIFR, TCTN1, SMARCA4, MYLK2, BCOR, MPL, PKD1, BMP2, CITED2, PRKCSH, GPC6, PUF60, SUFU, CRTAP, GJB3, TACR3, RPL26, GTF2I, HDAC4, IFT172, GMPPA, ADNP, TRAF3IP2, TBX3,
RPS17, PRPF6, TTR, MRPS22, AMMECR1, ZNF365, SMPD1, DSE, SOX11, MT-TL1, TMCO1, RNU4ATAC, MAMLD1, PEX14, ZNF469, MLYCD, HGD, RBCK1, RECQL4, EMD, ADAMTSL2, TMEM67, SMAD3, B4GALT7, GNPTG,
DNAAF1, ACTA1, FLT4, CCN2, IRF5, ARMC5, ABCG8, ANOS1, COL3A1, LRRFIP2, MT-TE, FOS, F2, APOB, PRKAR1A, SGCB, DHDDS, CLCF1, COL11A1, KCNJ8, TLR4, BANF1, MT-CO3, YWHAE, IVD,
PDSS1, PYGM, WIPF1, NDUFAF2, NPHP4, FBP1, DYNC2I2, GSN, PCCB, ATIC, RBM8A, LRBA, PCNA, PTPN14, DLL3, AIP, TTC7A, FANCA, COG7, MPLKIP, NR2E3, IDH1, AGPAT2, MT-TW, COL4A1,
ODAD1, LIPA, RAF1, PNMT, DNMT3A, H19, GNAI2, PHOX2B, PCCA, SOX9, SP110, LRP2, COL5A1, BUB1B, APP, SIM1, GYG1, PLOD1, SLC12A1, PROK2, KCNJ5, KIAA0319L, SEMA3E, DNAAF2, DMD,
RPGRIP1L, ARL6, FOXC2, SH2B1, NR2F2, MT-ND4, PLAU, SPRY4, PIGM, RIPK4, TNNT2, MANBA, RBP4, TWNK, SETBP1, MCCC2, SMAD6, CCBE1, HCRT, APC, KIF11, PKP2, CHRNA7, TBX22, MT-TF,
SLCO5A1, RDH12, RYR1, PEX6, CHD7, PROKR2, SLC52A3, PPOX, MID1, IL12B, ATP7A, SPATA7, BOLA3, NFU1, HTRA1, CTCF, DNAAF4, CCDC39, IL6, ALDOB, IDUA, COL11A2, UROD, GUCA1B, ZIC3,
B3GLCT, NSD1, TSHR, CNGA1, PTPN22, TRIP11, ELAC2, SFTPA2, PEX12, FAM161A, B9D2, REN, BBIP1, TCAP, PRKCD, RIT1, TNFRSF13C, KCNQ1, CHL1, NDUFAF3, MRPL3, HOXA1, LEMD3, ELP1, BBS1,
PROM1, COL4A5, DNAAF3, STAMBP, PRPF4, COL7A1, COL18A1, COL4A4, AGGF1, MYOT, GAA, NRAS, COL5A2, PROC, VANGL1, EPHX1, BBS4, CRB1, RP9, APOA1, ANK1, ATPAF2, ASXL1, TP53, CTNNB1,
SH3PXD2B, PPP1R3A, IL10RA, SERPIND1, CBS, LTBP2, TLL1, BAZ1B, MTM1, KCNAB2, DYRK1B, FANCL, B9D1, GNA11, SGSH, DHODH, FTO, MLH1, PHYH, POLG2, NF1, SHH, UTP4, SLC7A14, NDUFS1,
RHO, ATOH7, SRD5A3, CERKL, ZMPSTE24, MASP1, SLC17A5, IL17F, MYH9, DNAAF11, SNCA, MYOC, MSH6, F10, CCDC40, COL4A2, CHST3, ROM1, BBS12, SLC25A20, OBSL1, PEX11B, IFT27, TNXB, CNGB1,
SLX4, MYCN, TNFRSF1A, EVC2, UBR1, FLNB, GJA5, MT-TS1, STK4, NDUFAF1, PIGA, EVC, TBX2, NAGLU, HAMP, GUCY1A1, MAFB, LPAR6, CAV1, CRKL, STIM1, FRG1, NEU1, WNK4, A2ML1,
TBX5, RBP3, NDUFS2, LTBP4, TPM1, CALR3, ACADVL, WRN, CTNND2, NAA10, ABCA12, GPC4, MKS1, TCIRG1, COX6B1, RHBDF2, MT-TQ, CRBN, PLN, LAMP2, MT-ND6, SNAI2, SOX3, NOTCH3, NT5E,
GDF2, AHCY, GBE1, CYP7B1, HCN4, SLC2A10, DTNA, CFTR, COMT, PIGL, POMT2, IGHV4-34, PMM2, ABCD4, NEK2, BCR, ADK, PRPF8, MKKS, PORCN, DNAAF5, BMPR1A, DIS3L2, NLRP3, APOE,
EPG5, PTDSS1, CCDC22, PRPF3, DYNC2I1, FBN2, PTPN11, RP2, IGF2, MYL2, TMEM216, DNAAF19, SNAP29, TCOF1, SALL4, MT-TH, SMARCAL1, LRP5, SERPINA6, COL1A2, GNS, HGSNAT, MCCC1, CPT1A, PSEN1,
NR3C2, CRLF1, CTSH, COL2A1, ADAMTS10, SEC63, FHL2, WDPCP, GBA1, CHRND, LPL, LDLRAP1, POMT1, CYP27A1, HIRA, SLC26A2, TNFSF11, SELENON, ARID1B, SSTR5, PAX8, PDCD10, JAG1, SMAD9, FANCF,
UFD1, TBL2, MRPS16, NOD2, DYNC2H1, HBA2, STRA6, TBX20, MAPK1, NAGA, ANKRD11, DOCK8, TAFAZZIN, DHCR24, SCARF2, PDE8B, FIG4, CDHR1, DNAH5, CD81, SLC20A2, ABCA1, ARX, NF2, COQ9,
SCN4B, NDUFV2, PLOD3, DCAF8, SMAD4, TBX4, CCNQ, HRAS, FGF23, MGAT2, HES7, RAPSN, SCNN1B, TACO1, MOG, KCNE2, FAS, MESP2, RAB3GAP2, TAB2, SAG, WDR35, FLI1, LMX1B, NSUN2,
PTF1A, NDUFA1, LIAS, TREX1, RBPJ, FLII, AMER1, SOX18, MAP2K2, HADHA, LIPH, MITF, TPM3, EZH2, GTF2IRD1, DPP6, IFT122, SC5D, DGUOK, NME1, SNX3, IFIH1, SCNN1A, SLCO2A1, DNAI1,
ISCU, TNNI3, TPI1, RPL15, LIPC, DSP, UMPS, TET2, BTK, IL17RD, IL23R, TUB, TFAP2B, BRAF, HJV, SGCG, PNP, GATAD1, COL6A3, PET100, DOCK6, THPO, NDUFS6, PLIN1, CEP57,
CCDC8, WT1, TJP2, DCAF17, NSD2, CLEC7A, ENPP1, KIF1B, CR2, RPL35A, DLD, KRT74, FREM2, AVPR2, ARHGAP31, DNAJC19, ACTC1, DCTN1, NDUFB9, IMPDH1, COL6A1, GP1BB, CTLA4, FAH, SCO2,
ADA2, SOX10, HSD17B10, MED12, IMPG2, LYST, BUB1, NUP155, MTO1, TMEM138, EOGT, TNFSF12, ACVR2B, GATA5, PDE11A, XK, SMN1, FHL1, MYLK, KCNJ1, CFAP418, ANTXR1, ARL2BP, CANT1, CHRNG,
PIGO, SLC19A2, EXT1, WNT3, IFT43, ITGA2B, EHMT1, NRL, MYH6, CTC1, CP, FGFR3, MYPN, ERCC4, PRDM16, CRX, SEMA5A, CD2AP, NPPA, CST3, GGCX, PSMB8, ERCC8, EMG1, CLIC2,
PPARG, MED13L, NEK8, NSMF, FGF17, STRADA, TULP1, TSFM, GPC3, FGF8, CEP164, LIMK1, RPS10, LZTFL1, CCR6, IGFBP7, NDUFB3, IL10, F7, TALDO1, TTC8, GMPPB, GPD1L, EIF2AK4, FLNA,
ATP5F1E, LAMA4, NODAL, PEX10, ACAD9, SCN5A, AKT3, ELN, NPC2, KDR, KCNE5, HMBS, MT-CO1, SLC29A3, EDA, TMEM43, CPOX, AGT, ROR2, TNFSF4, ZEB2, ERBB3, CHKB, PDE6B, ABCC9,
PSEN2, DNAI2, NFIX, PGM1, KRIT1, DNAH11, FADD, TRPS1, SCN9A, RBM10, PEX5, PNPLA2, ALX3, SGCD, TSC2, FANCB, WASHC5, LDB3, MPST, RLBP1, BRAT1, FZD4, HNF1B, PEX2, SMARCA2,
DPM3, SNRNP200, LPIN2, IL17RA, TWIST1, NPHP3, CACNB2, NR3C1, RRM2B, PSAT1, ECE1, FGG, CALR, CTNNA3, TP63, GNAQ, WDR11, NTRK1, MYL3, IDS, HOXA13, CTNS, OFD1, TSPYL1, BDNF,
NDUFA11, TGFBR1, ANKS6, C4A, BBS10, FTL, AGL, ETHE1, LMBR1, ANK2, FEZF1, HIBCH, AKT1, CNTN4, POLR1D, SULF1, MTFMT, TMEM126A, HDAC8, CCND2, LBR, CAVIN1, CPLANE1, CYP11B2, MYOZ2,
VWF, EDN3, ARL13B, DDX11, SLC22A5, TMPO, TSC1, MUC1, HIC1, ABCA4, CALM1, CLCN7, PROS1, FKTN, CSPP1, ABCC6, MEFV, MYH8, HS6ST1, LPA, PRG4, BBS9, MYD88, LYZ, ESCO2,
C12orf57, GNAS, PEX19, PMS2, PAX3, EPOR, DPM1, KLHL7, FANCC, GATA3, PEX3, ARVCF, THOC6, NDUFV1, EFTUD2, KIT, WNK1, MAP2K1, RPS19, XYLT1, FRAS1, ADAM17, PIK3CA, GRIP1, MT-TS2,
RAI1, KCNH2, MEOX1, SCARB2, SHANK3, PTGIS, IFT80, CAV3, ATM, UPF3B, BUB3, PTEN, MVK, RP1, PLG, UBE3B, MT-ND5, CEP290, CYP21A2, COL1A1, MYBPC3, ACE, WFS1, IQCB1, GDF6,
POLG, SCN4A

Gene set: abnormality of the cardiovascular system
Any abnormality of the cardiovascular system. (Human Phenotype Ontology, HP_0001626)
Link: http://compbio.charite.de/hpoweb/showterm?id=HP:0001626
